Organism: Mus musculus
Source: miEAA, GO Annotations indirect mature

microRNAs (73):
mmu-miR-210-3p, mmu-miR-466p-5p, mmu-miR-34c-5p, mmu-miR-7b-5p, mmu-miR-223-3p, mmu-miR-29b-3p, mmu-miR-146a-5p, mmu-miR-34a-5p, mmu-miR-17-5p, mmu-miR-343, mmu-miR-466l-5p, mmu-miR-466k, mmu-miR-466f-3p, mmu-miR-208a-3p, mmu-miR-466i-5p, mmu-miR-344f-3p, mmu-miR-124-3p, mmu-miR-195a-5p, mmu-miR-466a-5p, mmu-miR-29a-3p, mmu-miR-362-5p, mmu-miR-425-5p, mmu-miR-324-3p, mmu-miR-3105-3p, mmu-miR-149-5p,
mmu-miR-1904, mmu-miR-466d-5p, mmu-miR-466e-3p, mmu-miR-380-3p, mmu-miR-134-5p, mmu-miR-466d-3p, mmu-miR-466c-3p, mmu-miR-1251-5p, mmu-miR-34b-5p, mmu-miR-29c-3p, mmu-miR-466p-3p, mmu-miR-124-5p, mmu-miR-1187, mmu-miR-181a-5p, mmu-miR-1b-5p, mmu-miR-301b-3p, mmu-miR-340-5p, mmu-miR-499-5p, mmu-miR-15a-5p, mmu-miR-7a-5p, mmu-miR-466a-3p, mmu-miR-203-3p, mmu-miR-466b-3p, mmu-miR-30e-5p, mmu-miR-146a-3p,
mmu-miR-467g, mmu-miR-497a-5p, mmu-miR-139-5p, mmu-miR-297a-5p, mmu-miR-503-5p, mmu-miR-204-5p, mmu-miR-19b-3p, mmu-miR-466e-5p, mmu-miR-449a-5p, mmu-miR-146b-5p, mmu-miR-208b-3p, mmu-miR-3098-3p, mmu-miR-3473c, mmu-miR-34a-3p, mmu-miR-29a-5p, mmu-miR-297b-3p, mmu-miR-467f, mmu-miR-429-3p, mmu-miR-26a-5p, mmu-miR-767, mmu-miR-3102-3p, mmu-miR-16-5p, mmu-miR-669d-5p

microRNA set: negative regulation of anoikis (GO:2000811)
